Organism: Mus musculus
Source: Mouse Genome Informatics, Mammalian Phenotype annotations of single-gene genotypes
Further genes annotated only to more specific terms: 1500

Genes whose perturbation gives this phenotype (428):
- abn: abn/abn
- Acad9: Acad9<tm1a(KOMP)Wtsi>/Acad9<tm1a(KOMP)Wtsi> PMID:34556413
- Acc: Acc/Acc PMID:7035547
- Actb: Actb<tm1Alj>/Actb<tm1Alj> PMID:9635195
- Acvr1: Acvr1<tm1.1Mak>/Acvr1<tm1.1Mak> PMID:32142668
- Adgrl2: Adgrl2<tm1b(EUCOMM)Hmgu>/Adgrl2<tm1b(EUCOMM)Hmgu> PMID:31206334
- Adm: Adm<tm1.1Mtnz>/Adm<tm1.1Mtnz> PMID:18723674
- Ago2: Ago2<tm1Ghan>/Ago2<tm1Ghan> PMID:15284456
- Aip: Aip<Gt(RRI002)Byg>/Aip<Gt(RRI002)Byg> PMID:20709796
- Ak6: Ak6<tm1.1Zhexf>/Ak6<tm1.1Zhexf> PMID:27477389
- Akap13 (A kinase anchor protein 13): Akap13<tm1Segj>/Akap13<tm1Segj> PMID:16469733
- Alx4: Alx4<lst-Alb>/Alx4<lst-Alb> PMID:9636085
- Amdhd2: Amdhd2<em#Msde>/Amdhd2<em#Msde> PMID:35229715
- Apc: Apc<tm1Cip>/Apc<tm1Cip> PMID:15502862; Apc<tm1Hsa>/Apc<tm1Hsa> PMID:10783317; Apc<tm2.1Alew>/Apc<tm2.1Alew> PMID:22009253; 1 more
- Apob: Apob<tm1Bres>/Apob<tm1Bres> PMID:7593600; Apob<tm4Sgy>/Apob<tm4Sgy> PMID:9502790
- Arfrp1: Arfrp1<tm1Asch>/Arfrp1<tm1Asch> PMID:11839814
- Arpp19: Arpp19<tm1d(KOMP)Mbp>/Arpp19<tm1d(KOMP)Mbp> PMID:30626720
- Atad5: Atad5<Gt(RRF055)Byg>/Atad5<Gt(RRF055)Byg> PMID:21901109
- Atp2a2: Atp2a2<tm1Ges>/Atp2a2<tm1Ges> PMID:9891028
- Atp2b1: Atp2b1<tm1Ges>/Atp2b1<tm1Ges> PMID:15178683
- Atp6ap1 (ATPase, H+ transporting, lysosomal accessory protein 1): Atp6ap1<tm1Gjmm>/Y PMID:11989824
- Atp7a: Atp7a<Mo-N>/Y; Atp7a<Mo-ca>/Atp7a<Mo-ca> PMID:11386751; Atp7a<Mo-ca>/Y PMID:11386751; 10 more
- Atpaf2: Atpaf2<em1Cya>/Atpaf2<em1Cya> PMID:34375736
- Bard1: Bard1<tm3.1Rjbr>/Bard1<tm3.1Rjbr> PMID:30244837; Bard1<tm4.2Rjbr>/Bard1<tm4.2Rjbr> PMID:30244837
- Becn1: Becn1<tm1Blev>/Becn1<tm1Blev> PMID:14638851
- Bloc1s1 (biogenesis of lysosomal organelles complex-1, subunit 1): Bloc1s1<tm1.1Wli>/Bloc1s1<tm1.1Wli> PMID:25183008
- Bmp2: Bmp2<tm1.1Jfm>/Bmp2<tm1.1Jfm> PMID:15986484
- Bmp4 (bone morphogenetic protein 4): Bmp4<tm1Blh>/Bmp4<tm1Blh> PMID:10049358; Bmp4<tm5.1Bhr>/Bmp4<tm5.1Bhr> PMID:20336610; Bmp4<tm5.1Bhr>/Bmp4<tm2.1Blh> PMID:20336610
- Bmp5: Bmp5<se-5RD300H>/Bmp5<se-5RD300H> PMID:5556347; Bmp5<T27H>/Bmp5<T27H> PMID:1339316; Bmp5<se-70FBFo>/Bmp5<se-70FBFo> PMID:5556347; 3 more
- Brca1: Brca1<tm2.1Cxd>/Brca1<tm2.1Cxd> PMID:11431698; Brca1<tm1.1Brn>/Brca1<tm1.1Brn> PMID:17626182
- Brca2: Brca2<tm1Brd>/Brca2<tm1Brd> PMID:9126738
- Cand1: Cand1<em1Zpan>/Cand1<em1Zpan> PMID:35661710
- Capn2: Capn2<tm1Tcs>/Capn2<tm1Tcs> PMID:21791606
- Casp8: Casp8<tm1.1Yuan>/Casp8<tm1.1Yuan> PMID:9729047
- Ccbe1: Ccbe1<tm1Lex>/Ccbe1<tm1Lex> PMID:21778431
- Ccdc86 (coiled-coil domain containing 86): Ccdc86<tm1Hfuj>/Ccdc86<tm1Hfuj> PMID:19528538
- Ccm2: Ccm2<Gt(RRG051)Byg>/Ccm2<Gt(RRG051)Byg> PMID:16465592
- Cct2: Cct2<em1Tiwata>/Cct2<em1Tiwata> PMID:38830954
- Cdh1 (cadherin 1): Cdh1<tm3Kem>/Cdh1<tm3Kem> PMID:15673570; Cdh1<tm3.2Kem>/Cdh1<tm3.2Kem> PMID:15673570
- Cdh2: Cdh2<Gt(OST49160)Lex>/Cdh2<Gt(OST49160)Lex> PMID:15614770
- Cenpa: Cenpa<tm1Khac>/Cenpa<tm2Khac> PMID:12906131
- Cfl1: Cfl1<tm1.2Wit>/Cfl1<tm1.2Wit> PMID:15649475
- Chm: Chm<tm1Jvdh>/Chm<+> PMID:9175730; Chm<tm1Jvdh>/Y PMID:9175730
- Chy2: Chy2/Chy2
- Chy8: Chy8/Chy8
- Chy9: Chy9/Chy9
- Col1a1: Col1a1<M1Jrt>/Col1a1<M1Jrt> PMID:24443344; Col1a1<em1Nju>/Col1a1<em1Nju> PMID:31369917
- Col3a1 (collagen, type III, alpha 1): Col3a1<Tsk2>/Col3a1<Tsk2>
- Col4a1: Col4a1<Bru>/Col4a1<Bru>
- Commd1: Commd1<tm1Bvds>/Commd1<tm1Bvds> PMID:17371845
- Copa: Copa<tm1.1Shum>/Copa<tm1.1Shum> PMID:32198142
- Cops3 (COP9 signalosome subunit 3): Cops3<tm1Jrl>/Cops3<tm1Jrl> PMID:12972600; Cops3<tm2Jrl>/Cops3<tm2Jrl> PMID:12972600
- Cops8: Cops8<tm1.1Nwe>/Cops8<tm1.1Nwe> PMID:17906629
- Coq3: Coq3<tm1Hek>/Coq3<tm1Hek> PMID:23045551
- Cpvl (carboxypeptidase, vitellogenic-like): Cpvl<Tn(mm-DTT)1.1Ddra>/Cpvl<Tn(mm-DTT)1.1Ddra> PMID:19884347
- Cradd: Cradd<tm1Shor>/Cradd<tm1Shor> PMID:15865046
- Crpt: Crpt<1R>/Crpt<1R>
- Ctnna1: Ctnna1<em1Xjz>/Ctnna1<em1Xjz> PMID:33497368
- Ctnnb1: Ctnnb1<tm1(Nfkbia)Rsu>/Ctnnb1<tm1(Nfkbia)Rsu> PMID:11585809
- Cul3: Cul3<tm1Jdsr>/Cul3<tm1Jro> PMID:17339333; Cul3<tm1.1Jdsr>/Cul3<tm1Jro> PMID:17339333; Cul3<tm1.1Arte>/Cul3<tm1.1Arte> PMID:26286618
- Cxcl12: Cxcl12<tm1.2Sjm>/Cxcl12<tm1.2Sjm> PMID:23434755
- Cyfip1: Cyfip1<l7Rl1-3R>/Cyfip1<l7Rl1-3R>; Cyfip1<l7Rl1-2R>/Cyfip1<l7Rl1-2R>
- Cyp26a1: Cyp26a1<tm1.1Ptk>/Cyp26a1<tm1.1Ptk> PMID:11157778
- Cyp51: Cyp51<tm1.1Bfro>/Cyp51<tm1.1Bfro> PMID:21705796
- Dbh: Dbh<tm1(flpo)Pjen>/Dbh<tm1(flpo)Pjen> PMID:23852112
- Dbr1: Dbr1<Gt(YTA280)Byg>/Dbr1<Gt(YTA280)Byg> PMID:25957684
- Ddah1: Ddah1<tm1Pval>/Ddah1<tm1Pval> PMID:17273169
- Ddx19a: Ddx19a<em1Chaw>/Ddx19a<em1Chaw> PMID:30699353
- Ddx19b: Ddx19b<em1Chaw>/Ddx19b<em1Chaw> PMID:30699353
- Ddx46: Ddx46<em1Caox>/Ddx46<em1Caox> PMID:28846086
- Dhcr24: Dhcr24<tm1a(EUCOMM)Wtsi>/Dhcr24<tm1a(EUCOMM)Wtsi> PMID:33524375
- Dhps: Dhps<tm2d(EUCOMM)Wtsi>/Dhps<tm2d(EUCOMM)Wtsi> PMID:26037925
- Dhx9: Dhx9<Tn(pb-Act-RFP)1.071225026-HRAZhu>/Dhx9<Tn(pb-Act-RFP)1.071225026-HRAZhu> PMID:22988576
- Dlc1: Dlc1<Gt(XE082)Byg>/Dlc1<Gt(XE082)Byg> PMID:20199662
- Dmxl2: Dmxl2<tm1a(EUCOMM)Wtsi>/Dmxl2<tm1a(EUCOMM)Wtsi> PMID:25248098
- Dnm1l: Dnm1l<tm1.2Miha>/Dnm1l<tm1.2Miha> PMID:19578372; Dnm1l<Py>/Dnm1l<Py> PMID:20585624
- Dnmt1: Dnmt1<em1Jiemw>/Dnmt1<em1Jiemw> PMID:34516921
- Dnmt3b: Dnmt3b<tm1Enl>/Dnmt3b<tm1Enl> PMID:10555141; Dnmt3b<tm5.2Enl>/Dnmt3b<tm5.2Enl> PMID:15215868
- Dnmt3l: Dnmt3l<tm1Enl>/Dnmt3l<tm1Enl> PMID:11934864; Dnmt3l<tm1Bes>/Dnmt3l<tm1Bes> PMID:11719692
- Dock1 (dedicator of cytokinesis 1): Dock1<tm1.1Ysfk>/Dock1<tm1.1Ysfk> PMID:20829512
- Dot1l: Dot1l<Gt(RRR032)Byg>/Dot1l<Gt(RRR032)Byg> PMID:18285465
- Dph1: Dph1<em1Swei>/Dph1<em2Swei> PMID:38671004
- Ds: Ds/Ds PMID:13587873
- Dusp7 (dual specificity phosphatase 7): Dusp7<em2Smoc>/Dusp7<em2Smoc> PMID:35596107
- Dync1h1: Dync1h1<tm1.1Ics>/Dync1h1<tm1.1Ics> PMID:36933672
- Ebp: Ebp<Td>/Y; Ebp<Td-ho>/Y PMID:9250864
- Ect2: Ect2<Gt(pT1ATGBetageo)1Ruiz>/Ect2<Gt(pT1ATGBetageo)1Ruiz> PMID:12904583
- Ednrb: Ednrb<s-13Pub>/Ednrb<s-13Pub>; Ednrb<s-1Acrg>/Ednrb<s-1Acrg> PMID:8138159; Ednrb<s-1MLPf>/Ednrb<s-1MLPf> PMID:1352884; 13 more
- Egfr: Egfr<tm1Wag>/Egfr<tm2(EGFR)Wag> PMID:12925580; Egfr<tm2(EGFR)Wag>/Egfr<tm2(EGFR)Wag> PMID:12925580
- Egln1: Egln1<tm1Pec>/Egln1<tm1Pec> PMID:19217150; Egln1<tm1.1Fsl>/Egln1<tm1.1Fsl> PMID:24121508; Egln1<tm2.2Fsl>/Egln1<tm2.2Fsl> PMID:24121508
- Ehmt2: Ehmt2<Gt(ES62)Feil>/Ehmt2<Gt(ES62)Feil> PMID:18039842
- Ei24: Ei24<tm1.1Hzha>/Ei24<tm1.1Hzha> PMID:23074225
- Eif3e: Eif3e<tm1Fshb>/Eif3e<tm1Fshb> PMID:30087825
- Elovl4 (ELOVL fatty acid elongase 4): Elovl4<tm1Sie>/Elovl4<tm1Sie> PMID:16877435
- Enc: Enc/Enc
- Eng: Eng<tm2.2Hma>/Eng<tm2.2Hma> PMID:17506087
- Enpp2: Enpp2<tm1.1Bout>/Enpp2<tm1.1Bout> PMID:17628547
- Ep400: Ep400<tm3.1Fuku>/Ep400<tm3.1Fuku> PMID:20610385
- Epas1: Epas1<tm1.1Mcs>/Epas1<tm1.1Mcs> PMID:17284606
- Epb41l5: Epb41l5<Gt(XC282)Byg>/Epb41l5<Gt(XC282)Byg> PMID:17507402
- Erbb3: Erbb3<m3329Ddg>/Erbb3<m3329Ddg>
- Esrrb: Esrrb<tm1.2Nat>/Esrrb<tm1.2Nat> PMID:17765677
- Etv6: Etv6<tm2.1Sho>/Etv6<tm2.1Sho> PMID:15371326; Etv6<tm1(RUNX1)Haho>/Etv6<tm1(RUNX1)Haho> PMID:19570513
- Ext1: Ext1<Gt(LST064)Byg>/Ext1<Gt(LST064)Byg> PMID:11431694
- Ey3: Ey3/Ey3
- Ezh2: Ezh2<tm1.1Tara>/Ezh2<tm1.1Tara> PMID:12496962
- F3: F3<tm1Gjb>/F3<tm1Gjb> PMID:8781413
- Fancl: Fancl<gcd>/Fancl<tm1Ceb> PMID:12417526; Fancl<tm1Ceb>/Fancl<tm1Ceb> PMID:12417526
- Fasn: Fasn<tm1.1Sem>/Fasn<tm1.1Sem> PMID:16054078
- Fau: Fau<tm1.1Smoc>/Fau<tm1.1Smoc> PMID:26031240
- Fbxl19: Fbxl19<tm1.2Hko>/Fbxl19<tm1.2Hko> PMID:29809150
- Fbxw7: Fbxw7<tm1.1Kei>/Fbxw7<tm1.1Kei> PMID:17984302
- Fen1: Fen1<tm1Bew>/Fen1<tm1Bew> PMID:16978612
- Fgf10: Fgf10<Mhdaaey17>/Fgf10<Mhdaaey17> PMID:19407009
- Fgf16: Fgf16<tm1Paca>/Fgf16<tm1Paca> PMID:18565327
- Fgfr1: Fgfr1<tm1Jrt>/Fgfr1<tm4Jrt> PMID:9694798; Fgfr1<Eask>/Fgfr1<Eask>
- Fgfr3: Fgfr3<tm1.1Iwa>/Fgfr3<tm1.1Iwa> PMID:11406607
- Flcn: Flcn<tm1.1Lss>/Flcn<tm1.1Lss> PMID:18182616; Flcn<Gt(RRX115)Byg>/Flcn<Gt(RRX115)Byg> PMID:19234517
- Flna (filamin, alpha): Flna<Dilp2>/Flna<Dilp2> PMID:11929848; Flna<Dilp2>/Y PMID:11929848
- Flt4: Flt4<Chy>/Flt4<tm1Ali> PMID:11592985
- Fn1: Fn1<tm4Hyn>/Fn1<tm4Hyn> PMID:17706958
- Fosl1 (fos-like antigen 1): Fosl1<tm2.1Wag>/Fosl1<tm2.1Wag> PMID:15229648
- Foxd3: Foxd3<tm1.1Lby>/Foxd3<tm1.1Lby> PMID:12381664
- Frs2: Frs2<tm1Schl>/Frs2<tm1Schl> PMID:15569927
- Fth1: Fth1<tm1Kjt>/Fth1<tm1Kjt> PMID:12478613; Fth1<tm1.2Lck>/Fth1<tm1.2Lck> PMID:19492434; Fth1<tm1.1Ruvi>/Fth1<tm1.1Ruvi> PMID:25629408
- Fzd5 (frizzled class receptor 5): Fzd5<tm1Mmt>/Fzd5<tm1Mmt> PMID:11092808; Fzd5<tm1Nat>/Fzd5<tm1Nat> PMID:18509025
- Gabpa: Gabpa<tm1Rist>/Gabpa<tm1Rist> PMID:15199140
- Gars1: Gars1<Nmf249>/Gars1<Nmf249> PMID:16982418; Gars1<Gt(XM256)6Byg>/Gars1<Gt(XM256)6Byg> PMID:16982418; Gars1<Gt(XM256)6Byg>/Gars1<Nmf249> PMID:16982418
- Gata3: Gata3<tm1Gsv>/Gata3<tm1Gsv> PMID:34383890
- Gbf1: Gbf1<em1Xzha>/Gbf1<em1Xzha> PMID:39110251
- Gena31: Gena31/Y
- Gjb2: Gjb2<tm1Mony>/Gjb2<tm1Mony> PMID:14686892
- Gli2: Gli2<tm1Blnw>/Gli2<tm1Blnw> PMID:19056373
- Gnas: Gnas<Oedsml>/Gnas<Oedsml> PMID:11001929; Gnas<tm1Lsw>/Gnas<tm1Lsw> PMID:9671744
- Gnb1: Gnb1<em1Dgold>/Gnb1<em1Dgold> PMID:37275776; Gnb1<em2Dgold>/Gnb1<em2Dgold> PMID:37275776
- Gnb1l: Gnb1l<Gt(OST35527)Lex>/Gnb1l<Gt(OST35527)Lex>
- Gpi1: Gpi1<b-m3H>/Gpi1<b-m3H> PMID:2381920
- Grip1: Grip1<tm1Paw>/Grip1<tm1Paw> PMID:11983858
- Gt(ROSA)26Sor: Gt(ROSA)26Sor<tm4(H1/tetO-RNAi:Ezh2)Arte>/Gt(ROSA)26Sor<+> PMID:23712803; Gt(ROSA)26Sor<tm5(H1/tetO-RNAi:Ezh2)Arte>/Gt(ROSA)26Sor<+> PMID:23712803
- Hba-x: Hba-x<tm1Led>/Hba-x<tm1Led> PMID:9242562
- Hbb: Hbb<tm1Tow>/Hbb<tm1Tow> PMID:7568113
- Hdac1: Hdac1<MommeD5>/Hdac1<MommeD5> PMID:19099580
- Herc2: Herc2<jdf2-4R>/Herc2<jdf2-4R>; Herc2<jdf2-7R>/Herc2<jdf2-7R>; Herc2<jdf2-5R>/Herc2<jdf2-5R>; 1 more
- Hfm: Hfm/Hfm PMID:7531669
- Hhat: Hhat<Tg(TFAP2A-cre)1Will>/Hhat<Tg(TFAP2A-cre)1Will> PMID:23055936
- Hhex: Hhex<tm1Jomb>/Hhex<tm1Jomb> PMID:18940732
- Hif1a: Hif1a<tm1.1Stom>/Hif1a<tm1.1Stom> PMID:12972594
- Hlx: Hlx<tm1Rph>/Hlx<tm1Rph> PMID:8557196
- Hmbs: Hmbs<tm1Uam>/Hmbs<tm1Uam> PMID:8563760; Hmbs<tm3Uam>/Hmbs<tm3Uam> PMID:8563760; Hmbs<tm2.1Rjde>/Hmbs<tm2.1Rjde> PMID:30615115
- Hmox1: Hmox1<tm1Ysh>/Hmox1<tm1Ysh> PMID:11273999
- Hnrnpc: Hnrnpc<Gt(U3Betageo)1Ruiz>/Hnrnpc<Gt(U3Betageo)1Ruiz> PMID:12904583
- Hnrnpu: Hnrnpu<em1Frk>/Hnrnpu<em1Frk> PMID:37782669
- Hoxa13: Hoxa13<tm1Jwi>/Hoxa13<tm1Jwi> PMID:15385446; Hoxa13<tm1Mrc>/Hoxa13<tm1Mrc> PMID:11684655
- Htt: Htt<tm5Detl>/Htt<tm5Detl> PMID:28927719
- Hxd: Hxd/Hxd
- Hyou1: Hyou1<tm1Oga>/Hyou1<tm1Oga> PMID:11714735
- Ift172: Ift172<tm1.2Rama>/Ift172<tm1.2Rama> PMID:19521792
- Ift20: Ift20<tm1.2Gjp>/Ift20<tm1.2Gjp> PMID:18981227
- Igf2r: Igf2r<tm1.1Rlj>/Igf2r<+> PMID:12507915
- Ikbkb: Ikbkb<tm1.1Cgn>/Ikbkb<tm1.1Cgn> PMID:14499113
- Ikbkg: Ikbkg<tm1Mpa>/Y PMID:10911992
- Ints15 (integrator complex subunit 15): Ints15<em2Takas>/Ints15<em2Takas> PMID:36851842
- Itsn1: Itsn1<Gt(pT1ATGBetageo)1Ruiz>/Itsn1<Gt(pT1ATGBetageo)1Ruiz> PMID:12904583
- Jak2: Jak2<tm1.1Kuw>/Jak2<tm1.1Kuw> PMID:15169911; Jak2<tm1Jni>/Jak2<tm1Jni> PMID:9590173; Jak2<tm1.2Ble>/Jak2<tm1.2Ble> PMID:20541703; 1 more
- Kansl1: Kansl1<em1.1Cya>/Kansl1<em1.1Cya> PMID:35177641
- Kat6b: Kat6b<m1Mhda>/Kat6b<m1Mhda>
- Katna1 (katanin p60 (ATPase-containing) subunit A1): Katna1<tm1a(KOMP)Wtsi>/Katna1<tm1a(KOMP)Wtsi> PMID:31685876
- Kcnn2: Kcnn2<tm2Jpad>/Kcnn2<tm2Jpad> PMID:16467533
- Kdm1a: Kdm1a<Gt(RRK075)Byg>/Kdm1a<tm1.2Rsd> PMID:21357675
- Kit: Kit<W-s>/Kit<W>; Kit<W-39H>/Kit<W-39H>
- Kitl: Kitl<Sl-3R>/Kitl<Sl-3R>; Kitl<Sl-27H>/Kitl<Sl-27H>
- Klf2: Klf2<tm1Hhn>/Klf2<tm1Hhn> PMID:24905170
- Kras (Kras proto-oncogene, GTPase): Kras<tm1Mok>/Kras<tm1Mok> PMID:9294608; Kras<tm1Tyj>/Kras<tm1Tyj> PMID:9334313
- l10R1: l10R1<1R>/l10R1<1R>
- l10R2: l10R2<1R>/l10R2<1R>
- l10R3: l10R3<1R>/l10R3<1R>
- l10R4: l10R4<1R>/l10R4<1R>
- l10R5: l10R5<1R>/l10R5<1R>
- l10R6: l10R6<1R>/l10R6<1R>
- l10R7: l10R7<1R>/l10R7<1R>
- l10R8: l10R8<1R>/l10R8<1R>
- l11Jus58: l11Jus58/l11Jus58 PMID:16466971
- l15R1: l15R1<1R>/l15R1<1R>
- l15R10: l15R10<1R>/l15R10<1R>
- l15R11: l15R11<1R>/l15R11<1R>
- l15R12: l15R12<1R>/l15R12<1R>
- l15R2: l15R2<1R>/l15R2<1R>
- l15R7: l15R7<1R>/l15R7<1R>
- l15R8: l15R8<1R>/l15R8<1R>
- l4Jus22: l4Jus22/l4Jus22 PMID:19267930
- l7R10: l7R10<1R>/l7R10<1R>
- l7R11: l7R11<1R>/l7R11<1R>
- l7R12: l7R12<1R>/l7R12<1R>
- l7R14: l7R14<1R>/l7R14<1R>
- l7R15: l7R15<1R>/l7R15<1R>
- l7R16: l7R16<1R>/l7R16<1R>
- l7R18: l7R18<1R>/l7R18<1R>
- l7R19: l7R19<1R>/l7R19<1R>
- l7R4: l7R4<1R>/l7R4<1R> PMID:11792855
- l7R7: l7R7<1R>/l7R7<1R>
- l7R8: l7R8<1R>/l7R8<1R>
- l7R9: l7R9<2R>/l7R9<2R>; l7R9<1R>/l7R9<1R>
- l7Rn2: l7Rn2<1R>/l7Rn2<1R> PMID:10224267; l7Rn2<2R>/l7Rn2<2R> PMID:10224267; l7Rn2<3R>/l7Rn2<3R> PMID:10224267
- l7Rn4: l7Rn4<1R>/l7Rn4<1R> PMID:10224267; l7Rn4<2R>/l7Rn4<2R> PMID:10224267
- Lats2: Lats2<tm1Noj>/Lats2<+> PMID:17478426
- Lcor: Lcor<tm1.2Hko>/Lcor<tm1.2Hko> PMID:29628311; Lcor<tm2.2Hko>/Lcor<tm2.2Hko> PMID:29628311
- Lhx3: Lhx3<tm1Lmgd>/Lhx3<tm1Lmgd> PMID:8638120
- Li: Li/Y
- Lig4 (ligase IV, DNA, ATP-dependent): Lig4<tm1Fwa>/Lig4<tm1Fwa> PMID:12531011
- Lmo4: Lmo4<tm1.1Gng>/Lmo4<tm1.1Gng> PMID:15691703
- Lmx1a: Lmx1a<dr-J>/Lmx1a<dr-J> PMID:10842066
- Lxl2: Lxl2/Lxl2
- Ly6a: Ly6a<tm1Pmf>/Ly6a<tm1Pmf> PMID:9271586
- Mad1l1: Mad1l1<tm1.1Ktj>/Mad1l1<tm1.1Ktj> PMID:17210695
- Map2k4: Map2k4<tm1Lizon>/Map2k4<tm1Lizon> PMID:9618507
- Map3k7: Map3k7<tm1.2Gkl>/Map3k7<tm1.2Gkl> PMID:22348103
- Mapk1: Mapk1<tm2Hed>/Mapk1<tm2Hed> PMID:16226508
- Mapk14: Mapk14<tm3.1(Mapk11)Nbr>/Mapk14<tm3.1(Mapk11)Nbr> PMID:21768366
- Mapkap1: Mapkap1<tm1Bisu>/Mapkap1<tm1Bisu> PMID:16962653
- Marchf5: Marchf5<tm1a(EUCOMM)Wtsi>/Marchf5<tm1a(EUCOMM)Wtsi> PMID:26246171
- Mbtps1: Mbtps1<Gt(PST115)Byg>/Mbtps1<wrt> PMID:19202076
- Mcm2: Mcm2<Gt(AB0178)Wtsi>/Mcm2<Gt(AB0178)Wtsi> PMID:20838603
- Mcm3 (minichromosome maintenance complex component 3): Mcm3<Gt(RRR002)Byg>/Mcm3<Gt(RRR002)Byg> PMID:20838603; Mcm3<tm1.2Geno>/Mcm3<tm1.2Geno> PMID:26456157
- Mcm4: Mcm4<chaos3>/Mcm4<Sdla> PMID:23133403
- Mcm6: Mcm6<Gt(YHD248)Byg>/Mcm6<Gt(YHD248)Byg> PMID:20838603
- Mcm7: Mcm7<Gt(YTA285)Byg>/Mcm7<Gt(YTA285)Byg> PMID:20838603
- Mdh1: Mdh1<am1H>/Mdh1<am1H> PMID:7698769
- Mdm2: Mdm2<tm2.3Glo>/Mdm2<tm2.3Glo> PMID:11857803; Mdm2<tm1Bay>/Mdm2<tm1.1Mep> PMID:12509446; Mdm2<tm1.1Mep>/Mdm2<tm1.1Mep> PMID:12509446
- Mdm4: Mdm4<tm2.1Glo>/Mdm4<tm2.1Glo> PMID:16354690
- Mecr (mitochondrial trans-2-enoyl-CoA reductase): Mecr<tm1a(EUCOMM)Wtsi>/Mecr<tm1a(EUCOMM)Wtsi> PMID:28369354
- Mesp1: Mesp1<tm4Ysa>/Mesp1<tm4Ysa> PMID:11578861
- Met: Met<tm1.1Sst>/Met<tm1.1Sst> PMID:15070743
- Mettl14: Mettl14<tm1.2Czhao>/Mettl14<tm1.2Czhao> PMID:29335608
- Mgrn1: Mgrn1<md-nc>/Mgrn1<md-nc> PMID:17075880
- Mhdadsk6: Mhdadsk6/Mhdadsk6 PMID:12533510
- Mhdadsk8: Mhdadsk8/Mhdadsk8 PMID:12533510
- Minute: Minute/Minute PMID:11001929
- Mirc3: Mirc3<tm1.1Tyj>/Mirc3<tm1.1Tyj> PMID:18329372
- MommeD3: MommeD3/MommeD3 PMID:19099580
- Morc2a: Morc2a<em1Snupy>/Morc2a<em1Snupy> PMID:34695197
- Mrps22: Mrps22<tm1.1(KOMP)Vlcg>/Mrps22<tm1.1(KOMP)Vlcg> PMID:29566152
- Mtor: Mtor<tm1.2Seq>/Mtor<tm1.2Seq> PMID:22193387
- Myc: Myc<tm1(Nmyc1)Fwa>/Myc<tm1(Nmyc1)Fwa> PMID:10837031
- Mycn: Mycn<tm1.1Psk>/Mycn<tm1.1Psk> PMID:12381668
- Myh9: Myh9<Gt(RRE342)Byg>/Myh9<Gt(RRE342)Byg> PMID:16630581; Myh9<tm1.1Dash>/Myh9<tm1.1Dash> PMID:23976996
- n-TUtca2: n-TUtca2<tm1.1Dhat>/n-TUtca2<tm1.1Dhat> PMID:12588969
- Napa: Napa<tm1Caw>/Napa<tm1Caw> PMID:14758363
- Nbn: Nbn<tm1.1Md>/Nbn<tm1.1Md> PMID:15333589; Nbn<em5Jpt>/Nbn<em5Jpt> PMID:28076792; Nbn<em6Jpt>/Nbn<em6Jpt> PMID:28076792; 1 more
- Ncam1: Ncam1<tm2Mag>/Ncam1<+> PMID:8692830
- Ncor2: Ncor2<Gt(RRM275)Byg>/Ncor2<Gt(RRM275)Byg> PMID:20371609
- Nedd4: Nedd4<tm1Bros>/Nedd4<tm1Bros> PMID:18562292; Nedd4<Gt(XB786)Byg>/Nedd4<Gt(XB786)Byg> PMID:18562292
- Nell1: Nell1<l7R6-9R>/Nell1<l7R6-9R>
- Nf1: Nf1<Mhdadsk9>/Nf1<Mhdadsk9> PMID:12533510
- Nfat5: Nfat5<tm1Skc>/Nfat5<tm1Skc> PMID:21765887
- Nlk: Nlk<tm1Tbo>/Nlk<tm1Tbo> PMID:11745377
- Nmnat1: Nmnat1<tm1.2Lcon>/Nmnat1<tm1.2Lcon> PMID:21615689
- Nodal: Nodal<TgR(MPSVNeo)413.dRob>/Nodal<TgR(MPSVNeo)413.dRob> PMID:1879365; Nodal<tm1Rob>/Nodal<tm1Rob> PMID:8610012
- Nop2: Nop2<Gt1Gaj>/Nop2<Gt1Gaj> PMID:18405070
- Nphp3: Nphp3<tm1Cbe>/Nphp3<tm1Cbe> PMID:18371931
- Nr5a2: Nr5a2<tm1Auw>/Nr5a2<tm1Auw> PMID:15327767
- Nsdhl: Nsdhl<Bpa-1H>/Y PMID:15639195; Nsdhl<Bpa-8H>/Y PMID:14567972; Nsdhl<Str-1Or>/Y; 5 more
- Oca2: Oca2<p-23DFiOD>/Oca2<p-23DFiOD> PMID:11074018; Oca2<p-30PUb>/Oca2<p-30PUb> PMID:15051828; Oca2<p-80K>/Oca2<p-80K>; 3 more
- Otulin: Otulin<em1Gvl>/Otulin<em1Gvl> PMID:34625556
- Otx2 (orthodenticle homeobox 2): Otx2<tm1Pas>/Otx2<tm1Pas> PMID:7588062
- Oxsr1: Oxsr1<tm1.1Arte>/Oxsr1<tm1.1Arte> PMID:20091762
- Pax3: Pax3<Sp-2H>/Pax3<Sp-2H>; Pax3<tm1Buck>/Pax3<tm1Buck> PMID:14665670; Pax3<tm1Buck>/Pax3<Sp> PMID:14665670; 4 more
- Pax6: Pax6<Coop>/Pax6<Coop> PMID:11062307
- Pdcd2l: Pdcd2l<em1Marp>/Pdcd2l<em1Marp> PMID:33055224
- Pdgfra (platelet derived growth factor receptor, alpha polypeptide): Pdgfra<tm10(Pdgfra/tor)Sor>/Pdgfra<tm11(EGFP)Sor> PMID:12748302
- Pdia3: Pdia3<tm1.1Gjh>/Pdia3<tm1.1Gjh> PMID:16311600; Pdia3<Gt(RST613)Byg>/Pdia3<Gt(RST613)Byg> PMID:20576531
- Pdpk1: Pdpk1<Gt(OST82857)Lex>/Pdpk1<Gt(OST82857)Lex>
- Pex14: Pex14<Gt(pT1Betageo)1Ruiz>/Pex14<Gt(pT1Betageo)1Ruiz> PMID:12904583
- Piga: Piga<tm1.1Tak>/Y PMID:10092065; Piga<tm1.1Tak>/Piga<+> PMID:10092065; Piga<tm2Tak>/Y PMID:8611683
- Pik3c2a: Pik3c2a<tm1Bvan>/Pik3c2a<tm1Bvan> PMID:26109204
- Pkd1: Pkd1<tm2.1Ggg>/Pkd1<tm2.1Ggg> PMID:15579506; Pkd1<tm1Ggg>/Pkd1<tm2.1Ggg> PMID:15579506; Pkd1<tm1Ggg>/Pkd1<tm1Ggg> PMID:15579506; 3 more
- Pkm: Pkm<r>/Pkm<r> PMID:7262549
- pl: pl/pl
- Plaa: Plaa<tm1(NCOM)Cmhd>/Plaa<tm1(NCOM)Cmhd> PMID:28413018
- Plec: Plec<Gt(U3Betageo)1Ruiz>/Plec<Gt(U3Betageo)1Ruiz> PMID:12904583
- Plpp3: Plpp3<tm3.1Stw>/Plpp3<tm3.1Stw> PMID:17610274
- Plxnb2: Plxnb2<tm1Rkun>/Plxnb2<tm1Rkun> PMID:17554007
- Pmm2: Pmm2<tm2.1Jins>/Pmm2<tm2.1Jins> PMID:27053713
- Pogz: Pogz<em1Tnkw>/Pogz<em1Tnkw> PMID:32103003
- Polr2a: Polr2a<tm1Og>/Polr2a<tm1Og> PMID:10837119
- Pop4: Pop4<em1Mvw>/Pop4<em1Mvw>
- Pot1a: Pot1a<Gt(RRA096)Byg>/Pot1a<Gt(RRA096)Byg> PMID:16839877; Pot1a<tm1Tdl>/Pot1a<tm1Tdl> PMID:16839877
- Pou5f1: Pou5f1<tm1Grc>/Pou5f1<tm1Grc>
- Ppard: Ppard<tm2Rev>/Ppard<tm2Rev>
- Pparg: Pparg<tm1.2Mgn>/Pparg<tm1.2Mgn> PMID:11857800; Pparg<tm1Mae>/Pparg<tm1Mae> PMID:15254591; Pparg<tm1Uls>/Pparg<tm1Uls> PMID:15231871
- Ppox: Ppox<tm1Had>/Ppox<tm1Had> PMID:11929050
- Ppp1r3c: Ppp1r3c<tm1Ars>/Ppp1r3c<tm1Ars> PMID:12727934
- Ppp4c: Ppp4c<tm1Htn>/Ppp4c<tm1Htn> PMID:18347064
- Prdm1 (PR domain containing 1, with ZNF domain): Prdm1<tm1Nutt>/Prdm1<tm1Nutt> PMID:15492122
- Prdm15: Prdm15<tm1a(EUCOMM)Wtsi>/Prdm15<tm1a(EUCOMM)Wtsi> PMID:31950080
- Prdm6: Prdm6<tm1.2Jrld>/Prdm6<tm1.2Jrld> PMID:24278461
- Prickle1: Prickle1<m2Ingm>/Prickle1<m2Ingm> PMID:21276947
- Prkar1a: Prkar1a<tm1.1Geno>/Prkar1a<tm1.1Geno> PMID:27589370
- Procr: Procr<tm3Cte>/Procr<tm3Cte> PMID:17023579
- Psen1: Psen1<tm1Shs>/Psen1<tm1Shs> PMID:12391611
- Psmc1: Psmc1<tm1.1Maye>/Psmc1<tm1.1Maye> PMID:18701681
- Ptk2: Ptk2<tm1Itl>/Ptk2<tm1Itl> PMID:20442405
- Rad50: Rad50<tm2.2Flv>/Rad50<tm2.2Flv> PMID:20483988; Rad50<tm5Jpt>/Rad50<+> PMID:24532689; Rad50<tm1Jpt>/Rad50<tm4.1Jpt> PMID:24532689
- Ramp2: Ramp2<tm1Kmca>/Ramp2<tm1Kmca> PMID:17470425
- Ranbp2 (RAN binding protein 2): Ranbp2<Gt(pGT0pfs)630Wcs>/Ranbp2<Gt(pGT0pfs)630Wcs> PMID:17069463
- Rbm39 (RNA binding motif protein 39): Rbm39<Gt(U3Betageo)1Ruiz>/Rbm39<Gt(U3Betageo)1Ruiz> PMID:12904583
- Rbpj: Rbpj<tm1.1Rsch>/Rbpj<tm1.1Rsch> PMID:18635610
- Rere (arginine glutamic acid dipeptide (RE) repeats): Rere<Gt(PTO26)1Byg>/Rere<Gt(PTO26)1Byg> PMID:14645126
- Resp18: Resp18<tm1Mlit>/Resp18<tm1Mlit> PMID:21104147
- Rpl24: Rpl24<Bst>/Rpl24<+> PMID:8589526
- Rpl3: Rpl3<em1Kei>/Rpl3<em1Kei> PMID:37080962
- Rpl38: Rpl38<Rbt>/Rpl38<+> PMID:8995757
- Rps19: Rps19<Mhdadsk3>/Rps19<Mhdadsk3> PMID:12533510
- Rps20 (ribosomal protein S20): Rps20<Mhdadsk4>/Rps20<Mhdadsk4> PMID:12533510
- Rspo3 (R-spondin 3): Rspo3<tm1Okam>/Rspo3<tm1Okam> PMID:16963017
- Rtf2: Rtf2<tm1d(KOMP)Wtsi>/Rtf2<tm1d(KOMP)Wtsi> PMID:38431617
- Rw: Rw/Rw PMID:5529676
- Ryr2: Ryr2<tm3.1Hhv>/Ryr2<tm3.1Hhv> PMID:25775566; Ryr2<em1Swch>/Ryr2<em1Swch> PMID:33536282
- Sacm1l: Sacm1l<Gt(NPX473)Byg>/Sacm1l<Gt(NPX473)Byg> PMID:18480408
- Sall1: Sall1<tm1Mrau>/Sall1<tm1Mrau> PMID:12915476
- Sall4 (spalt like transcription factor 4): Sall4<tm2Ryn>/Sall4<+> PMID:16790473; Sall4<tm1Bili>/Sall4<tm1Bili> PMID:17557835
- Sav1: Sav1<tm1.1Gpp>/Sav1<tm1.1Gpp> PMID:26980762
- Scn5a: Scn5a<tm1Clhh>/Scn5a<tm1Clhh> PMID:16403066; Scn5a<tm1Care>/Scn5a<tm1Care> PMID:17145985
- Secisbp2: Secisbp2<tm1.2Amdu>/Secisbp2<tm1.2Amdu> PMID:29029094
- Seh1l: Seh1l<tm1.1Lzha>/Seh1l<tm1.1Lzha> PMID:30876848
- Senp1: Senp1<tm1.1Wami>/Senp1<tm1.1Wami> PMID:18219322; Senp1<Gt(OST215108)Lex>/Senp1<Gt(OST215108)Lex>
- Senp2 (SUMO/sentrin specific peptidase 2): Senp2<Gt(OST66117)Lex>/Senp2<Gt(OST66117)Lex>
- Senp6: Senp6<Gt(OST66115)Lex>/Senp6<Gt(OST66115)Lex>
- Sgcd: Sgcd<tm1Ojml>/Sgcd<tm1Ojml> PMID:23695275
- Shar: Shar/Shar
- Shb (src homology 2 domain-containing transforming protein B): Shb<tm1.1Miwe>/Shb<tm1.1Miwe> PMID:17676633
- Skap2: Skap2<tm1Momo>/Skap2<tm1Momo> PMID:24846415
- Slc19a1: Slc19a1<tm1Rsc>/Slc19a1<tm1Rsc> PMID:15705887
- Slc25a17 (solute carrier family 25 (mitochondrial carrier, peroxisomal membrane protein), member 17): Slc25a17<Gt(XB686)Byg>/Slc25a17<Gt(XB686)Byg> PMID:32266253
- Slc25a26: Slc25a26<Tn(sb-T/MPT/eGFP)1.32Dla>/Slc25a26<Tn(sb-T/MPT/eGFP)1.32Dla> PMID:14504232
- Slc2a3 (solute carrier family 2 (facilitated glucose transporter), member 3): Slc2a3<tm1Dksr>/Slc2a3<tm1Dksr> PMID:17213475
- Slc40a1: Slc40a1<ffe>/Slc40a1<ffe> PMID:17289807
- Slc6a9: Slc6a9<tm1.1Blt>/Slc6a9<tm1.1Blt> PMID:15555781
- Smad4: Smad4<E6sad>/Smad4<E6sad> PMID:12557227
- Smarcb1: Smarcb1<tm1Gvk>/Smarcb1<tm1Gvk> PMID:16099835
- Smarce1: Smarce1<tm2Tich>/Smarce1<tm2Tich> PMID:23198860; Smarce1<tm1Tich>/Smarce1<tm1Tich> PMID:23198860
- Smg6: Smg6<tm1.2Zqw>/Smg6<tm1.2Zqw> PMID:25770585
- Smlr1: Smlr1<em1Jaku>/Smlr1<em1Jaku> PMID:36053190
- Smn1: Smn1<tm2Mrph>/Smn1<tm2Mrph>; Smn1<tm3(SMN2/Smn1)Mrph>/Smn1<tm3(SMN2/Smn1)Mrph>
- Smndc1 (survival motor neuron domain containing 1): Smndc1<em4Rkbr>/Smndc1<em4Rkbr> PMID:39150991
- Snip1: Snip1<em1Yiji>/Snip1<em1Yiji> PMID:37027487
- Sos1: Sos1<tm1Dlb>/Sos1<tm1Dlb> PMID:9030684
- Sox4: Sox4<tm1.1Vlf>/Sox4<tm1.1Vlf> PMID:18064674
- Sox9: Sox9<tm1.2Ksec>/Sox9<tm1.2Ksec> PMID:36343245
- Spag17: Spag17<tm1c(KOMP)Wtsi>/Spag17<tm1c(KOMP)Wtsi> PMID:23418344
- Speg: Speg<tm1Mkap>/Speg<tm1Mkap> PMID:19118250
- Spen: Spen<tm2Hon>/Spen<tm2Hon> PMID:17457934; Spen<tm2.2Hon>/Spen<tm2.2Hon> PMID:17457934
- Spi1: Spi1<tm2.1Dgt>/Spi1<tm2.1Dgt> PMID:15914556
- Sptlc1: Sptlc1<tm1Jia>/Sptlc1<tm1Jia> PMID:16216550
- Sptlc2: Sptlc2<tm1Jia>/Sptlc2<tm1Jia> PMID:16216550
- Srebf2: Srebf2<Gt(YTA054)Byg>/Srebf2<Gt(YTA054)Byg> PMID:21858719
- Ssbp3: Ssbp3<Gt(XB276)Byg>/Ssbp3<Gt(XB276)Byg> PMID:16864769
- Sting1: Sting1<em1Jmin>/Sting1<em1Jmin> PMID:28951494
- Stk39: Stk39<tm1.1Pawe>/Stk39<tm1.1Pawe> PMID:28442491
- Strx2: Strx2/Y
- Strx3: Strx3/Y
- Strx4: Strx4/Y
- Stx3: Stx3<Gt(EUCE320f12)1.2Hmgu>/Stx3<Gt(EUCE320f12)1.2Hmgu> PMID:30563839
- Stx4a: Stx4a<tm1.2Radac>/Stx4a<tm1.2Radac> PMID:30563839
- Stxbp5: Stxbp5<tm1Ytk>/Stxbp5<tm1Ytk> PMID:18936251
- Supv3l1: Supv3l1<tm2.2Jkl>/Supv3l1<tm2.2Jkl> PMID:19145458; Supv3l1<tm2.3Jkl>/Supv3l1<tm2.3Jkl> PMID:19145458
- Syvn1: Syvn1<tm1Tn>/Syvn1<tm1Tn> PMID:12975321
- T: T<8J>/T<8J>; T<9J>/T<9J>
- t: t<wN10>/t<wN10> PMID:2016041; t<wN11>/t<wN11> PMID:2016041; t<wN13>/t<wN13> PMID:2016041; 7 more
- Tacc3: Tacc3<tm1Jni>/Tacc3<tm1Jni> PMID:11847113
- Taf1b: Taf1b<tm1a(EUCOMM)Hmgu>/Taf1b<tm1a(EUCOMM)Hmgu> PMID:35139074
- Tardbp: Tardbp<tm1.2Pcw>/Tardbp<tm1.2Pcw> PMID:20660762; Tardbp<Rgsc2223>/Tardbp<Rgsc2223> PMID:29764981; Tardbp<Rgsc2268>/Tardbp<Rgsc2268> PMID:29764981
- Tars1: Tars1<em1Cya>/Tars1<em1Cya> PMID:37059185
- Tbc1d24 (TBC1 domain family, member 24): Tbc1d24<em5Tbf>/Tbc1d24<em5Tbf> PMID:32987832
- Tbk1: Tbk1<M1Btlr>/Tbk1<M1Btlr>
- Tbx6: Tbx6<em1Fzh>/Tbx6<em1Fzh> PMID:30307510
- Tenm4: Tenm4<l7Rn3-1R>/Tenm4<l7Rn3-1R> PMID:10224267; Tenm4<l7Rn3-2R>/Tenm4<l7Rn3-2R> PMID:10224267; Tenm4<l7Rn3-3R>/Tenm4<l7Rn3-3R> PMID:10224267; 2 more
- Tfap2b: Tfap2b<em2Sleep>/Tfap2b<em2Sleep> PMID:32878901
- Tfb1m: Tfb1m<tm1.2Lrsn>/Tfb1m<tm1.2Lrsn> PMID:19356719
- Th: Th<tm1Gfng>/Th<tm1Gfng> PMID:16876957; Th<tm5Rpa>/Th<tm5Rpa> PMID:16723393
- Thra: Thra<tm1Brnt>/Thra<tm1Brnt> PMID:12869545
- Tial1: Tial1<tm1Mst>/Tial1<tm1Mst> PMID:10921895
- Tl (brachyury-like): Tl/Tl
- Tmem100: Tmem100<tm1.2Yjl>/Tmem100<tm1.2Yjl> PMID:20848592
- Tmem107 (transmembrane protein 107): Tmem107<tm1Lex>/Tmem107<tm1Lex>
- Tmem14c: Tmem14c<Gt(E295C12)Wrst>/Tmem14c<Gt(E295C12)Wrst> PMID:25157825
- Tmem41b: Tmem41b<em1Cya>/Tmem41b<em1Cya> PMID:34871328
- Tnf: Tnf<em5Boui>/Tnf<em5Boui> PMID:33210082
- Tra2b: Tra2b<tm1Bwir>/Tra2b<tm1Bwir> PMID:20190275
- Traf2: Traf2<tm1.1Rbr>/Traf2<tm1.1Rbr> PMID:15539150
- Trim28: Trim28<tm1.1Ics>/Trim28<tm1.1Ics> PMID:35906245
- Trnau1ap (tRNA selenocysteine 1 associated protein 1): Trnau1ap<tm2.2Usch>/Trnau1ap<tm2.2Usch> PMID:26043259
- Trp63: Trp63<m1Mhda>/Trp63<m1Mhda>
- Trpm7: Trpm7<tm1Agry>/Trpm7<tm1Agry> PMID:21045827
- Tsc2: Tsc2<tm1Mjg>/Tsc2<tm1Mjg> PMID:17245776
- Tsix: Tsix<tm3Jtl>/Tsix<tm3Jtl> PMID:17199041
- Ttn: Ttn<tm1.1Her>/Ttn<tm1.1Her> PMID:16702235
- Tubb2b: Tubb2b<brdp>/Tubb2b<brdp> PMID:23727838
- Twnk: Twnk<tm1.2Lrsn>/Twnk<tm1.2Lrsn> PMID:23393161
- Tyr: Tyr<c-2CHLb>/Tyr<c-2CHLb> PMID:2304907; Tyr<c-2CHLb>/Tyr<c-202G>; Tyr<c-3DENb>/Tyr<c-3DENb>
- Tyrp1: Tyrp1<b-11PU>/Tyrp1<b-11PU>; Tyrp1<b-11R30M>/Tyrp1<b-11R30M>; Tyrp1<b-12PU>/Tyrp1<b-12PU>; 29 more
- Tz: Tz/Tz
- Ubap1: Ubap1<em1Yta>/Ubap1<em1Yta> PMID:35962060
- Ube3d: Ube3d<em1Xxl>/Ube3d<em1Xxl> PMID:25872646
- Uchl5: Uchl5<Gt(OST447189)Lex>/Uchl5<Gt(OST447189)Lex> PMID:21048919
- Ugdh: Ugdh<lzme>/Ugdh<lzme> PMID:14505572
- Utp3: Utp3<tm1(KOMP)Vlcg>/Utp3<tm1(KOMP)Vlcg> PMID:35328065
- Uxs1: Uxs1<tm1Lex>/Uxs1<tm1Lex>
- Uxt: Uxt<tm1.2Sklo>/Y PMID:29649254; Uxt<tm1.2Sklo>/Uxt<+> PMID:29649254
- Vangl2: Vangl2<tm2.2Mdea>/Vangl2<tm2.2Mdea> PMID:23986237
- Wapl: Wapl<tm1.2Jmpt>/Wapl<tm1.2Jmpt> PMID:23975099
- Wasf2: Wasf2<tm1.1Fwa>/Wasf2<tm1.1Fwa> PMID:12853475
- Wasl: Wasl<tm1.1Sbs>/Wasl<tm1.1Sbs> PMID:11584271; Wasl<tm1.1Cgn>/Wasl<tm1.1Cgn> PMID:11559594
- Wdr3 (WD repeat domain 3): Wdr3<tm1a(KOMP)Wtsi>/Wdr3<tm1a(KOMP)Wtsi> PMID:36463953
- Wnt1 (WNT family member 1): Wnt1<tm1Amc>/Wnt1<tm1Amc> PMID:9441669
- Wnt3: Wnt3<tm2Brd>/Wnt3<tm2Brd> PMID:10431243
- Xist: Xist<tm4Sado>/Xist<+> PMID:18057104; Xist<tm4Sado>/Y PMID:18057104
- Xmo2: Xmo2<1R>/Y
- Xmo3: Xmo3<1R>/Y
- Xmo5: Xmo5<1R>/Y
- Xmo6: Xmo6<1R>/Y
- Xpna: Xpna/Y
- Ym: Ym/Y
- Zfat: Zfat<tm3.1Sawa>/Zfat<tm3.1Sawa> PMID:30106088
- Zfhx3: Zfhx3<tm1.2Jtd>/Zfhx3<tm1.2Jtd> PMID:22644989; Zfhx3<Sci>/Zfhx3<Sci> PMID:26232227
- Zfp217: Zfp217<em1Sjia>/Zfp217<em1Sjia> PMID:34065474
- Zfp462: Zfp462<Tn(pb-Act-RFP)1.090115023-HRAZhu>/Zfp462<Tn(pb-Act-RFP)1.090115023-HRAZhu> PMID:27621227
- Zfp574 (zinc finger protein 574): Zfp574<em2Btlr>/Zfp574<em2Btlr> PMID:39047044; Zfp574<em1Btlr>/Zfp574<em2Btlr> PMID:39047044
- Zic3: Zic3<tm1Bca>/Y PMID:11959836

Phenotype: prenatal lethality, complete penetrance
death of all organisms of a given genotype in a population between fertilization and birth (Mus: approximately E18.5)
Identifier: MP:0011091
Synonyms: complete prenatal lethality
Parent terms: is a prenatal lethality; is a preweaning lethality, complete penetrance
Child terms with annotated genes: prenatal lethality prior to heart atrial septation, complete penetrance (1688)
